Organism: Homo sapiens
Source: Enrichr library lncHUB lncRNA Co-Expression
Set type: genes whose expression correlates most with the named gene across public RNA-seq samples
Resource: https://amp.pharm.mssm.edu/lnchub/

Genes (100):
ABRA, ACTA1, ACTN2, ACTN3, AGBL1, AMPD1, ANKRD23, ANKRD39, APOBEC2, ART1, ASB12, ASB15, ATP2A1, C10orf71, C4orf54, CA3, CACNA1S, CACNG1, CALML6, CASQ1, CAV3, CAVIN4, CHRNA6, CKM, CLCN1,
CMYA5, COX6A2, CSRP3, DHRS7C, DUSP13B, DUSP29, FBP2, FBXO40, FEM1A, FGF6, FITM1, FSD2, GADL1, IDI2, KBTBD13, KCNA7, KLHL31, KLHL33, KLHL34, KLHL40, KLHL41, LDB3, LMOD2, LMOD3, LRRC30,
LRRC39, LSMEM1, MB, MSS51, MYADML2, MYBPC1, MYF6, MYH13, MYH2, MYH6, MYH7, MYL2, MYL3, MYLK2, MYO18B, MYOM1, MYOM2, MYOT, MYOZ1, MYOZ2, MYOZ3, MYPN, NEB, NRAP, NT5C1A,
PGAM2, PPP1R27, PPP1R3A, PRKAG3, RPL3L, SLN, SMCO1, SMPX, SMTNL1, SMYD1, SRL, STRIT1, SYPL2, TMEM182, TMOD4, TNNC1, TNNC2, TRDN, TTN, TXLNB, UCP3, UNC45B, XIRP1, XIRP2, YIPF7

Gene set: LINC01854
